Organism: Drosophila melanogaster
Source: Gene Ontology annotations
Aspect: molecular function
Evidence codes: IBA biological aspect of ancestor; IEA electronic annotation; IMP mutant phenotype; ISS sequence or structural similarity

Genes annotated directly (4):
- Art3 (Arginine methyltransferase 3): enables, IEA; IBA
- Art7 (Arginine methyltransferase 7): enables, IEA; IBA; ISS PMID:14705965
- CG32152 (uncharacterized protein): enables, IEA; IBA
- csul (capsuleen): enables, IMP PMID:16753561; IMP (has input aub; part of P granule assembly) PMID:19959991; IEA

Genes annotated directly: enables, IEA (6):
Art1, Art2, Art4, Art6, Art8, Art9

Further genes annotated to more specific terms (2):
- CG17726 (uncharacterized protein)
- CG5013 (uncharacterized protein)

GO term: protein-arginine N-methyltransferase activity
Catalysis of the reaction: S-adenosyl-L-methionine + (protein)-arginine = S-adenosyl-L-homocysteine + (protein)-N-methyl-arginine.
Identifier: GO:0016274
Synonyms: PRMT activity
Parent terms: is a protein methyltransferase activity; is a arginine N-methyltransferase activity
Child terms with annotated genes: protein-arginine omega-N monomethyltransferase activity (7); protein-arginine omega-N asymmetric methyltransferase activity (7); protein-arginine omega-N symmetric methyltransferase activity (3); histone H3R17 methyltransferase activity (2); histone H4R3 methyltransferase activity (1); histone H3R2 methyltransferase activity (2)
